# cAMP response element binding protein binding

Organism: Drosophila melanogaster
Source: Gene Ontology annotations
Aspect: molecular function
Evidence codes: IBA biological aspect of ancestor; IEA electronic annotation; IPI physical interaction; TAS traceable author statement

Binding to a cAMP response element binding protein (a CREB protein).

Genes annotated directly (3):
- nej (nejire): enables, TAS PMID:10774723
- ci (cubitus interruptus): enables, IPI with nej PMID:25941387
- Crtc (CREB-regulated transcription coactivator): enables, IEA; IBA

Identifier: GO:0008140
Synonyms: 3',5' cAMP response element binding protein binding; 3',5'-cAMP response element binding protein binding; adenosine 3',5'-cyclophosphate response element binding protein binding; CREB binding; cyclic AMP response element binding protein binding
Parent terms: is a DNA-binding transcription factor binding
